Asymmetric localization of PCP proteins
Rattus norvegicus, Reactome, Enrichment Map gene sets

Identifier: 10186349
Note: members projected from human orthologs

Genes (49):
Adrm1 Dvl2 Fzd1 Fzd2 Fzd3 Fzd4 Fzd5 Fzd7 Fzd8 Pard6a Prickle1 Psma1 Psma2 Psma3 Psma4 Psma5 Psma6 Psma7 Psmb1 Psmb2 Psmb3 Psmb4 Psmb5 Psmb6 Psmb6l1
Psmb7 Psmc1 Psmc2 Psmc3 Psmc4 Psmc5 Psmc6 Psmd1 Psmd11 Psmd12 Psmd13 Psmd14 Psmd2 Psmd3 Psmd6 Psmd7 Psmd8 Rps27a Smurf1 Smurf2 Ubb Ubbl1 Ubc Wnt5a
